# L-cysteine desulfhydrase activity

Organism: Sus scrofa
Source: Gene Ontology annotations
Aspect: molecular function
Evidence codes: IEA electronic annotation

Catalysis of the reaction: L-cysteine + H2O = hydrogen sulfide + pyruvate + NH4+ + H+.

Genes annotated directly (1):
- CTH (cystathionine gamma-lyase): enables, IEA

Identifier: GO:0080146
Parent terms: is a carbon-sulfur lyase activity
